Organism: Homo sapiens
Source: Harmonizome dataset COMPARTMENTS Curated Protein Localization Evidence Scores
Set type: cellular component
Association: protein-cellular component associations by integrating evidence from manual literature curation
Measurement: association by literature curation

Genes (15):
OBSCN, TRIM63, ALDOA, ANK1, MYOM3, OBSL1, TTN, MYOM1, KLHL41, PPP2R5A, ANK2, MYOM2, S100A1, SMPX, FHL2

Gene set: m band
The midline of aligned thick filaments in a sarcomere; location of specific proteins that link thick filaments. Depending on muscle type the M band consists of different numbers of M lines. (Gene Ontology, GO_0031430)
